Mpp10 complex
Saccharomyces cerevisiae S288C, Gene Ontology annotations

A protein complex that forms a subcomplex of the 90S preribosome. In S. cerevisiae, it is composed of Mpp10p, Imp3p and Imp4p.

Identifier: GO:0034457
Parent terms: is a nuclear protein-containing complex; part of nucleolus; part of 90S preribosome
Aspect: cellular component
Evidence codes: IBA biological aspect of ancestor; IDA direct assay; IEA electronic annotation; IPI physical interaction

Genes annotated directly (3):
- MPP10 (rRNA-processing protein MPP10): part of, IDA PMID:17515605; IPI PMID:17515605; IEA; IBA
- IMP3 (snoRNA-binding rRNA-processing protein IMP3): part of, IDA PMID:17515605; IPI PMID:17515605; IBA
- IMP4 (snoRNA-binding rRNA-processing protein IMP4): part of, IDA PMID:17515605; IPI PMID:17515605; IBA; IEA
